Organism: Drosophila melanogaster
Source: FlyEnrichr library GO Biological Process 2018
Set type: genes annotated to a Gene Ontology biological process

Genes (140):
Ack Actbeta Akt Alk alpha4GT1 aos Atg7 azot Blm Bruce btl Buffy bun Cad96Ca cass CG10702 CG15456 CG1791 CG3277 CG41520 CG4238 CG7387 CG7546 CG9593 CIAPIN1
Clk cos csw Cul1 CycE Cyp40 Dark daw Daxx Debcl Den1 Der-1 Det Diap1 Diap2 dmt dnt dpp Dref Drep1 Drep2 Drep3 drl Drl-2 DUBAI
Duox E2f1 E2f2 EcR eEF5 Egfr Eph ex Fili fkh ft fwe gbb grim Hand HDAC3 hid hpo hppy HtrA2 Idgf2 InR JMJD6 Kaz kibra
l(2)tid Lerp Lkb1 lok lsn Mabi mask mav Mer mof Myc myo Nf-YB Nrk p53 park PDCD-5 Pdk1 PhKgamma Phlpp Pink1 Pka-C1 pnut Prx3 Prx5
Psn Pten puc Pvr qless Rbf rdx Ret Ror RYBP sav sc SCCRO3 scny scw sens sev sigmar Sirt1 SkpA smo Sox15 spi Su(var)205 TER94
Tie tor Traf4 Tspo Ubc6 Ubr3 Usp5 viaf vito vn Vps25 Vps36 wrd wts yki

Gene list: regulation of apoptotic process (GO:0042981)
